Organism: Homo sapiens
Source: Probes & Drugs

Targets (4):
- F13A1 (coagulation factor XIII A chain): covalent; biochemical pActivity 6.47
- TGM1 (transglutaminase 1): biochemical pActivity 5.08
- TGM2 (transglutaminase 2): biochemical pActivity 6.96
- TGM3 (transglutaminase 3): covalent

Compound: PD139624
